Organism: Gallus gallus
Source: miEAA, miRBase Seed family mature

microRNAs (1):
gga-miR-183

microRNA set: AUGGCAC
